Organism: Homo sapiens
Source: miEAA, GO Annotations indirect mature

microRNAs (46):
- hsa-miR-96-5p
- hsa-miR-6715a-3p
- hsa-miR-520d-5p
- hsa-miR-3657
- hsa-miR-7114-5p
- hsa-miR-4648
- hsa-miR-1185-2-3p
- hsa-miR-4652-3p
- hsa-let-7g-3p
- hsa-miR-8069
- hsa-miR-4654
- hsa-miR-1249-5p
- hsa-miR-6778-5p
- hsa-miR-662
- hsa-miR-874-5p
- hsa-miR-1301-3p
- hsa-miR-93-5p
- hsa-miR-335-5p
- hsa-miR-6797-5p
- hsa-miR-331-3p
- hsa-miR-134-3p
- hsa-miR-6772-5p
- hsa-miR-4769-5p
- hsa-miR-6846-3p
- hsa-miR-6859-3p
- hsa-miR-1180-3p
- hsa-miR-4433b-5p
- hsa-miR-1185-1-3p
- hsa-miR-4455
- hsa-miR-6757-5p
- hsa-miR-1264
- hsa-let-7a-2-3p
- hsa-miR-524-5p
- hsa-miR-4433a-5p
- hsa-miR-6798-5p
- hsa-miR-4795-5p
- hsa-miR-1233-5p
- hsa-miR-6715b-3p
- hsa-miR-29b-2-5p
- hsa-miR-4313
- hsa-miR-6748-5p
- hsa-miR-4743-3p
- hsa-miR-493-5p
- hsa-let-7c-3p
- hsa-miR-609
- hsa-miR-6515-5p

microRNA set: pyramidal neuron migration to cerebral cortex (GO:0021852)
